WSUDLCL2
Homo sapiens, Harmonizome dataset CCLE Cell Line Gene CNV Profiles

cell line derived from haematopoietic_and_lymphoid_tissue (Cancer Cell Line Encyclopedia)

Set type: cell line
Association: gene-cell line associations by copy number variation of gene across cell lines
Measurement: copy number variation by microarray

High copy number (113):
- LOC100505478
- MIR320D1 (microRNA 320d-1)
- MIR621 (microRNA 621)
- SLC25A15 (solute carrier family 25 member 15)
- MRPS31 (mitochondrial ribosomal protein S31)
- TPTE2P5 (TPTE2 pseudogene 5)
- FOXO1 (forkhead box O1)
- LINC00598 (long independently transcribed non-coding RNA 598)
- UNC5D (unc-5 netrin receptor D)
- CLEC18C (C-type lectin domain family 18 member C)
- LPP-AS2 (LPP antisense RNA 2)
- FLJ42393 (uncharacterized LOC401105)
- TPRG1-AS2 (TPRG1 antisense RNA 2)
- TPRG1 (tumor protein p63 regulated 1)
- LPP (LIM domain containing preferred translocation partner in lipoma)
- ADAMTS7P1 (ADAMTS7 pseudogene 1)
- GOLGA6L10 (golgin A6 family like 10)
- TP63 (tumor protein p63)
- SLC35G5 (solute carrier family 35 member G5)
- GATA4 (GATA binding protein 4)
- BLK (BLK proto-oncogene, Src family tyrosine kinase)
- MIR124-1HG (MIR124-1 host gene)
- MIR124-1 (microRNA 124-1)
- MTMR9 (myotubularin related protein 9)
- CTSB (cathepsin B)
- NEIL2 (nei like DNA glycosylase 2)
- DEFB134 (defensin beta 134)
- MIR598 (microRNA 598)
- MIR597 (microRNA 597)
- FDFT1 (farnesyl-diphosphate farnesyltransferase 1)
- DEFB135 (defensin beta 135)
- TDH (L-threonine dehydrogenase (pseudogene))
- DEFB136 (defensin beta 136)
- LINC00208 (long independently transcribed non-coding RNA 208)
- WBP4 (WW domain binding protein 4)
- MIR1322 (microRNA 1322)
- SUGT1P3 (SUGT1 pseudogene 3)
- RASL11A (RAS like family 11 member A)
- RPL21 (ribosomal protein L21)
- SNORD102 (small nucleolar RNA, C/D box 102)
- SNORA27 (small nucleolar RNA, H/ACA box 27)
- MIR4660 (microRNA 4660)
- ERI1 (exoribonuclease 1)
- KBTBD6 (kelch repeat and BTB domain containing 6)
- FAM167A-AS1 (FAM167A antisense RNA 1)
- FAM167A (family with sequence similarity 167 member A)
- LOC157273 (uncharacterized LOC157273)
- PPP1R3B (protein phosphatase 1 regulatory subunit 3B)
- CLDN23 (claudin 23)
- PRAG1 (PEAK1 related, kinase-activating pseudokinase 1)
- TNKS (tankyrase)
- PINX1 (PIN2 (TERF1) interacting telomerase inhibitor 1)
- ELF1 (E74 like ETS transcription factor 1)
- USP12 (ubiquitin specific peptidase 12)
- XXYLT1 (xyloside xylosyltransferase 1)
- MFHAS1 (multifunctional ROCO family signaling regulator 1)
- PRSS55 (serine protease 55)
- LSG1 (large 60S subunit nuclear export GTPase 1)
- FAM43A (family with sequence similarity 43 member A)
- C8orf74 (chromosome 8 open reading frame 74)
- RP1L1 (RP1 like 1)
- SOX7 (SRY-box transcription factor 7)
- ATP13A3-DT (ATP13A3 divergent transcript)
- ATP13A3 (ATPase 13A3)
- GP5 (glycoprotein V platelet)
- LRRC15 (leucine rich repeat containing 15)
- LINC00887 (long independently transcribed non-coding RNA 887)
- CPN2 (carboxypeptidase N subunit 2)
- LOC100507391
- HES1 (hes family bHLH transcription factor 1)
- MIR4797 (microRNA 4797)
- DLG1-AS1 (DLG1 antisense RNA 1)
- LINC00548 (long independently transcribed non-coding RNA 548)
- LINC00332 (long independently transcribed non-coding RNA 332)
- MGC2889 (uncharacterized protein MGC2889)
- ATP13A5 (ATPase 13A5)
- PLAAT1 (phospholipase A and acyltransferase 1)
- MIR4305 (microRNA 4305)
- COG6 (component of oligomeric golgi complex 6)
- MELTF-AS1 (MELTF antisense RNA 1)
- SENP5 (SUMO specific peptidase 5)
- LOC647323
- DPPA2P3 (developmental pluripotency associated 2 pseudogene 3)
- MSRA (methionine sulfoxide reductase A)
- CEP19 (centrosomal protein 19)
- PIGX (phosphatidylinositol glycan anchor biosynthesis class X)
- PCYT1A (phosphate cytidylyltransferase 1A, choline)
- LINC00885 (long independently transcribed non-coding RNA 885)
- TM4SF19 (transmembrane 4 L six family member 19)
- DYNLT2B (dynein light chain Tctex-type 2B)
- TM4SF19-DYNLT2B (TM4SF19-DYNLT2B readthrough (NMD candidate))
- SLC51A (solute carrier family 51 member A)
- PAK2 (p21 (RAC1) activated kinase 2)
- ZDHHC19 (zDHHC palmitoyltransferase 19)
- BDH1 (3-hydroxybutyrate dehydrogenase 1)
- ACAP2 (ArfGAP with coiled-coil, ankyrin repeat and PH domains 2)
- TMEM44-AS1 (TMEM44 antisense RNA 1)
- TMEM44 (transmembrane protein 44)
- FYTTD1 (forty-two-three domain containing 1)
- ENOX1 (ecto-NOX disulfide-thiol exchanger 1)
- MELTF (melanotransferrin)
- UBXN7 (UBX domain protein 7)
- RNF168 (ring finger protein 168)
- SMCO1 (single-pass membrane protein with coiled-coil domains 1)
- WDR53 (WD repeat domain 53)
- FAM86B3P (family with sequence similarity 86 member B3, pseudogene)
- NCBP2AS2 (NCBP2 antisense 2 (head to head))
- NRROS (negative regulator of reactive oxygen species)
- NCBP2 (nuclear cap binding protein subunit 2)
- PIGZ (phosphatidylinositol glycan anchor biosynthesis class Z (Gwada blood group))
- LRCH3 (leucine rich repeats and calponin homology domain containing 3)
- OPA1-AS1 (OPA1 antisense RNA 1)
- MIR922 (microRNA 922)

Low copy number (399):
LRRC31, WDR31, RBM25, HMG20A, TSPAN3, LINC00597, RCN2, IDH3A, DNAJA4, SKIC8, LOC645752, HYKK, CRABP1, LOC91450, TBC1D2B, PSMA4, WDR44, DDX42, DNA2, SLC25A16, TET1, HCN4, ADPGK-AS1, BBS4, HIGD2B,
MIR630, GOLGA6B, REC114, TBC1D21, CD276, INSYN1, LOXL1-AS1, STOML1, LOC283731, ISLR2, ISLR, STRA6, GOLGA6A, EDC3, CYP1A1, CLK3, MPI, FAM219B, PPCDC, COX5A, RPP25, GRAMD2A, SCNN1B, ASAP1-IT1, ASAP1-IT2,
MAN2C1, NEIL1, MIR631, GOLGA6D, GOLGA6C, DNM1P35, CIMAP1C, MIR4313, PRMT2IP, COMMD4, IMP3, SNX33, CSPG4, SNUPN, FBXO22-AS1, FBXO22, MIR5194, UBE2Q2, DRC8, CYP11A1, LOC729739, LINGO1, LOC253044, HNRNPU, IREB2, COX20,
ARID3B, ACSBG1, SH2D7, PTPN9, ADPGK, HEXA-AS1, HEXA, TMEM202, GSDMC, NPTN, SEMA7A, UBL7, UBL7-DT, LOXL1, HSPBAP1, SLC49A4, LOC100129550, CSK, MIR4513, LMAN1L, CPLX3, ULK3, SCAMP2, SCAMP5, PKM,
ACP3, LINC00977, NRG4, TYRO3P, ETFA, DESI2, DPPA4, DPPA2, C3orf85, LINC01205, LINC00488, MIR1208, TMEM131L, PTBP3, SIN3A, PARP14, DTX3L, PARP15, CD86, WDR5B, FAM162A, KPNA1, IQCB1, GOLGB1, OC90,
NEO1, MIR30D, MIR30B, ZFAT-AS1, TMEM71, HPYR1, CYP1A2, MIX23, HLCS, LOC286094, CCDC33, PSTPIP1, KLHL8, CELF6, PARP6, CSTA, CFAP44-AS1, QTRT2, ZNF80, DRD3, GAP43, TMPRSS7, GCSAM, SLC9C1, TAGLN3,
MIR567, C3orf52, ZBED2, NECTIN3-AS1, CD200R1, RMP64, SLC35A5, CCDC80, GTPBP8, CD200R1L, PDIA5, EVC, ILDR1, SLC15A2, PARP9, CASR, EAF2, CD200, ARGFX, BTLA, TEX55, NDUFB4, LRRC58, MIR198, CFAP91,
COX17, NR1I2, UPK1B, B4GALT4, CYRIB, RABL3, HGD, KHDRBS3, RETNLB, HCLS1, ATP6V1A, SIDT1, NAA50, USF3, MIR4446, SPICE1, LINC00636, STXBP5L, TIGIT, MIR568, MIR4796, ABHD10, PLCXD2, CD96, NECTIN3,
PHLDB2, PEAK1, GPR156, POPDC2, NDRG1, ADCY5, LCMT2, ZSCAN29, MAPDA, EPB42, TUBGCP4, LTK, IGSF11-AS1, CCDC54, BBX, LINC00635, CHP1, OIP5-AS1, NDUFAF1, ARIH1, STARD9, CDAN1, CATSPERE, TTBK2, HAUS2,
LRRC57, SNAP23, ZNF106, CAPN3, CIP2A, DZIP3, HHLA2, TRAT1, RPAP1, JMJD7, JMJD7-PLA2G4B, PLA2G4B, MIR4310, MIR627, ZPLD1, NFKBIZ, CCDC191, ZDHHC23, ZBTB20-AS1, LOC152225, ITPKA, PHF20L1, RTF1, HHLA1, GSK3B,
FSTL1, TMEM39A, TIMMDC1, POGLUT1, ADPRH, CD80, VPS39, GANC, TMEM87A, DNAAF11, CIB2, TMEM62, CCNDBP1, TP53BP1, TGM7, IFT57, LINC00882, IGSF11, OIP5, NUSAP1, UBR1, CD47, TYRO3, ASAP1, ZFAT,
CFAP44, CCN4, ATG3, POLQ, PLA1A, CBLB, GTF2E1, MORC1, YWHAG, SSC4D, MYH15, MIR626, ST3GAL1, SESTD1, SLA, MAPKBP1, MGA, BOC, PLA2G4D, PML, ARHGAP31, NUTM2A, HACD2, TGM5, CCL26,
MIR3134, SLC2A3, ALCAM, HSPB1, RHBDD2, MIR4651, SNORA14A, POR, TMEM120A, MDH2, WAPL, STYXL1, CCL24, NLGN1, MIR346, FAM135B, CLPS, HIP1, CLPSL1, FAM245A, AGMO, GLIS1, GRAMD1C, ENPP2, SPTBN5,
IFIT3, LINC00858, GPR15LG, GHITM, LRIT2, LRIT1, CDHR1, SEC22A, IFIT2, NUTM2D, OPN4, GLUD1, FAM25A, FBXO40, CCSER2, TMEM266, SEMA5B, PECAM1, GRID1-AS1, RGR, EFR3A, TG, MMRN2, SNCG, ADIRF,
GUCA1C, KHDRBS2, ELK2AP, AGAP11, SVIL, EHD4, PLA2G4E, BMPR1A, MIR4678, MIR4679-2, MIR4679-1, MINPP1, ISL2, SLC2A14, RIMS1, MCU, OR2T27, TMED5, CCDC18, MTF2, FAS-AS1, FAS, LDB3, FRMPD4, LIPF,
LIPN, ACTA2, ANKRD22, STAMBPL1, PVT1, LIPJ, PLA2G4F, LIPM, NAALADL2, FGFR1, PAPSS2, SHLD2, SRRM3, RNLS, LOC439994, KLLN, CH25H, ATAD1, LIPA, CFL1P1, ABCB5, KCNQ3, LIPK
